Relations of Homo sapiens SLC9A7 in curated interaction databases, through Pathway Commons

SLC9A7 interacts with GPR35 (IntAct/BioGRID) [PMID 28298427]; HNRNPL (BioGRID) [PMID 28611215]; INHBB (IntAct) [PMID 15840657]; RAB4A (BioGRID) [PMID 34079125]; SCAMP1 (IntAct/HPRD) [PMID 15840657]; SCAMP2 (IntAct/HPRD) [PMID 15840657]; SCAMP5 (IntAct/HPRD) [PMID 15840657]; SLC9A6 (IntAct/BioGRID) [PMID 28514442, 33961781].